Organism: Homo sapiens
Source: Enrichr library Orphanet Augmented 2021
Set type: genes associated with a disease
Resource: http://www.orphadata.org/

Genes (101):
ALOX5AP AOAH APBB1IP APOBEC3G APOL3 ARHGAP30 ARHGDIB B2M BIN2 BTN3A1 BTN3A2 BTN3A3 CARD16 CASP1 CASP4 CCL4 CCR5 CD2 CD300A CD48 CD74 CTSS CYTH4 CYTIP DHX58
DOK2 EPSTI1 EVI2B FCMR FGR GBP1 GBP2 GIMAP2 GIMAP5 GIMAP8 GPSM3 HCG4P11 HCLS1 HCST HLA-B IFI35 IFIH1 IL10RA IRF1 IRF2 IRF9 ITGAL ITGB2 JAML LAPTM5
LGALS9 LILRB2 LSP1 LTB NCF1B NCF1C NCF2 NCF4 NLRC5 NOD2 OAS2 P2RY10 PARP10 PARP9 PARVG PHF11 PIK3R5 PLAAT4 PLEK PSMB10 PSMB8 PSMB9 RAC2 RASAL3 RIPK3
RTP4 S1PR4 SAMD9L SASH3 SELL SELPLG SLAMF1 SNX20 SP110 SP140 STX11 TAGAP TAP1 TAPBPL THEMIS2 TLR1 TMEM71 TNFRSF14 TNFRSF1B TRAC TRAF1 TRIM22 TYMP UBA7 VNN2
VSIR

Gene list: Pulmonary arterial hypertension associated with connective tissue disease ORPHA:275798
